# RELA GM12892 HG19

Organism: Homo sapiens
Source: ChEA3, ENCODE ChIP-seq library
Content: genes bound by the factor in one ENCODE ChIP-seq experiment

Putative targets (1203):
ABCC3, ABCC4, ACAT2, ACBD6, ACO2, ACTA2, ACTB, ACTR3, ADARB2, ADGRG5, ADPRS, AFG1L, AFTPH, AGO3, AGPAT3, AGPAT5, AIM2, AK3, ALCAM, ALG1, ALG3, ALG5, AMZ2P1, ANGPTL6, ANKRD10,
ANKRD33B, ANO9, ANP32E, ANXA5, ANXA7, AP1G1, AP1S3, AP3S1, AP4E1, APBA3, APBB3, APLF, APLP2, APOM, APRT, ARHGAP24, ARHGAP31, ARHGAP4, ARID1A, ARID2, ARID5A, ARL3, ARL5B, ARL6IP1, ARL6IP5,
ARL6IP6, ARMC5, ARPC1A, ARPC2, ARPC5, ARV1, ASB1, ASF1A, ASH1L, ASH2L, ASXL1, ATAD2B, ATE1, ATG12, ATG16L2, ATP1B3, ATP23, ATP2C1, ATP5ME, ATP8A1, ATXN1L, ATXN2L, ATXN7L2, AUP1, AZIN1,
B2M, B3GALT6, B3GNT2, BAIAP2L1, BAZ1A, BAZ1B, BBC3, BCL10, BCL2L1, BCL2L11, BCL6B, BHLHE40, BIRC3, BIRC6, BLM, BLOC1S2, BMP2K, BMS1, BORCS8, BORCS8-MEF2B, BPHL, BRK1, BRWD1, BRWD1-AS2, BSG,
BST2, BTBD19, BTG1, BTG2, BUD31, C20orf204, CAGE1, CALM1, CALM2, CAMK1D, CAMK2D, CAP1, CAPNS1, CBX5, CBY2, CCDC102A, CCDC107, CCDC121, CCDC124, CCDC28B, CCDC57, CCDC7, CCDC85B, CCDC97, CCL3,
CCNC, CCND2, CCNI, CCNL1, CCR8, CCT6A, CD164, CD37, CD40, CD48, CD58, CD69, CD70, CD74, CD79A, CD83, CDC50A, CDK13, CDKN1A, CDKN2AIP, CENPN, CEP135, CEP19, CEP192, CEP350,
CEP83, CEP95, CEPT1, CFL1, CFLAR, CGAS, CHCHD7, CHD1, CIAPIN1, CIITA, CIP2A, CISD2, CITED2, CKS2, CLK4, CLSPN, CLTC, CLUHP3, CNOT1, CNOT9, CNPY3, CNPY4, COA5, COG4, COL19A1,
COMMD3, COMMD3-BMI1, COQ10B, COQ8B, COQ9, CORO1A, COTL1, COX18, CPAP, CPEB2, CPSF3, CREB1, CREM, CRYZ, CSF1, CSGALNACT2, CSKMT, CSNK1G2, CSRP1, CTBP1, CTCF, CTNNB1, CTPS2, CTSZ, CXCR3,
CXCR4, CYB561, CYB561A3, CYB5R2, CYBA, CYLD, CYP20A1, CYS1, DALRD3, DANCR, DAPP1, DARS1, DBF4, DBI, DCAF17, DCAF8, DCLRE1A, DCP1A, DCTPP1, DDHD1, DDR2, DDX20, DDX39B, DDX3X, DDX5,
DDX54, DDX6, DENND3, DENND4A, DENND4B, DESI1, DHODH, DHRS7B, DIP2A, DIPK1A, DNAAF2, DNAJB11, DNAJB2, DNAJC18, DNAJC25, DNAJC25-GNG10, DNAJC3, DNAJC7, DNAJC9, DOC2GP, DOCK10, DOLK, DPY19L3, DPY19L4, DR1,
DRAM1, DRAM2, DRC8, DTWD1, DUSP2, DUSP22, DUSP28, DUSP4, DUSP5, DUT, DYNLT4, DZIP3, EBF1, EBI3, ECE2, EEF1A1, EEF2, EHD1, EHMT1, EIF2AK3, EIF2B4, EIF2S2, EIF2S3, EIF3A, EIF4A2,
EIF4E2, EIF5A, ELL2, ELMOD3, ELOVL1, ELP2, EMC9, EME2, EMX1, ENO1, ENO1-AS1, ENO3, ENOPH1, EPB41L2, EPC1, EPHA6, ERN1, ESCO1, ETV6, EVC, EXOSC8, EXT1, EXTL2, EZR, FABP9,
FADS2, FAM110A, FAM151A, FAM234A, FAM89B, FAS, FAS-AS1, FASN, FASTKD4, FAU, FBXL17, FBXO15, FBXO31, FBXO46, FBXO48, FBXO5, FCER2, FCHSD2, FDFT1, FDXR, FGF2, FIBP, FKBP2, FMNL3, FNBP1,
FNBP4, FNTA, FOXA3, FOXJ3, FOXP4, FSCN1, FSTL3, FUS, GABPB1, GABPB1-IT1, GADD45A, GADD45B, GALNS, GALNT10, GALNT18, GALNT7, GAPDH, GART, GAS5, GATAD2B, GDI2, GDPD5, GEM, GEMIN7, GGA3,
GHRL, GHRLOS, GLUL, GMDS, GNB1, GNL3, GNPAT, GOLGA4, GOLPH3, GPBP1, GPBP1L1, GPCPD1, GPHN, GPN1, GPR132, GPR55, GRIK4, GRINA, GRIPAP1, GSK3B, GSTCD, GSTO2, GTF2I, GTF3C6, GTPBP2,
GYPC, H1-4, H2AC11, H2AC17, H2AC20, H2AC21, H2AX, H2BC11, H2BC17, H2BC21, H2BC5, H3C12, H4C16, H4C9, HAUS8, HBS1L, HCFC1, HCST, HDLBP, HERC4, HERPUD1, HEXIM1, HIF1A, HIGD2A, HILPDA,
HIRIP3, HIVEP1, HIVEP2, HLA-DQA1, HLA-H, HMGA1, HMGB2, HMGXB4, HNRNPA0, HNRNPA1, HNRNPA1P10, HNRNPAB, HNRNPD, HNRNPDL, HNRNPH3, HNRNPK, HNRNPU, HNRNPUL2, HNRNPUL2-BSCL2, HSBP1L1, HSP90AB1, HSP90B1, HSPA8, HSPD1, HSPE1,
HSPE1-MOB4, HTRA2, ICAM1, ICAM2, ICOSLG, IDE, IDI1, IER2, IER3, IER5, IFI30, IFIH1, IFNAR1, IGFLR1, IKBKB, IKBKE, IKZF3, IL15, IL17REL, IL1RN, IL21R, IL27, IL2RB, IL2RG, IL32,
IL4R, IL7, ILF3, IMP4, ING2, INKA2, INO80C, INO80E, INTS12, INTS3, INTS6, IRF1, IRF2, IRF2BP2, IRF4, IRF5, ITGA4, ITGB1BP1, ITGB2, ITGB8, ITPKC, ITSN2, IZUMO4, JAK2, JAK3,
JUN, JUNB, JUND, KAT6A, KBTBD2, KCTD20, KDM1B, KDM6A, KEAP1, KIF5B, KLF10, KLF13, KLF6, KLF7, KLHL5, KLLN, KMT2E, KMT2E-AS1, KREMEN2, KRI1, KSR1, KXD1, L3MBTL4, LAP3, LCMT2,
LCP1, LGALS1, LIAS, LIMD2, LINC00309, LINC00852, LMAN1, LMNB2, LPXN, LRCH3, LRG1, LSP1, LSR, LYPLA1, LZIC, MAD2L1BP, MALT1, MAN1A2, MANBAL, MAP1LC3B, MAP1LC3B2, MAP3K5, MAP3K8, MAPDA, MAPK1,
MAPK6, MARCKS, MARF1, MAST3, MASTL, MAT2A, MBTPS2, MCFD2, MCL1, MCM4, MCMBP, MCOLN2, MCU, MED22, MEF2A, MEMO1, MEPCE, METTL21A, METTL8, METTL9, MEX3C, MFSD11, MFSD2A, MGAT2, MICAL1,
MICOS10, MIF, MIIP, MIOS, MIR1207, MIR1236, MIR1292, MIR142, MIR1538, MIR155HG, MIR191, MIR195, MIR3153, MIR3175, MIR3188, MIR3190, MIR3191, MIR3613, MIR3615, MIR3652, MIR365A, MIR425, MIR4285, MIR4322, MIR4426,
MIR4434, MIR4449, MIR4462, MIR4482, MIR4493, MIR4505, MIR4513, MIR4519, MIR4651, MIR4674, MIR4734, MIR4736, MIR4754, MIR4799, MIR484, MIR612, MIR636, MIR766, MIRLET7I, MITD1, MKNK2, MLST8, MMP9, MOB1A, MOB3A,
MOB4, MORC3, MPC1, MRPL14, MRPL18, MRPL30, MRPL49, MRPL54, MRPS27, MRPS34, MRPS7, MSL2, MTERF3, MTF2, MTFR1L, MTIF3, MUC17, MUS81, MYB, MYH9, MYL12A, MYLIP, MYO1G, MYO9B, NABP1,
NADK, NBN, NCF2, NCOA5, NCR2, NDE1, NDUFA13, NDUFA7, NDUFAF3, NDUFV2, NEK8, NELFA, NFAT5, NFE2L2, NFKB1, NFKB2, NFKBIA, NFKBIB, NFKBID, NFKBIE, NFKBIZ, NFYA, NHERF1, NHLRC2, NIBAN1,
NIBAN3, NIN, NINJ1, NKIRAS1, NKIRAS2, NME3, NME6, NMNAT1, NOB1, NOC3L, NOCT, NOD2, NOL7, NOLC1, NOP16, NOP56, NOTCH1, NOTCH2NLA, NPC1, NRF1, NRXN2, NUCLEOLIN, NUFIP2, NUP133, NUP153,
NUP188, NUP54, NXT1, OAZ1, ODAD1, ODC1, OGA, OPA3, ORAI1, OSBPL3, OXTR, P4HA1, PAICS, PAN2, PANK1, PARK7, PARP8, PBLD, PBRM1, PBX2, PCIF1, PCNA-AS1, PCNT, PDAP1, PDIA4,
PDSS2, PEA15, PFKM, PFN1, PHF5A, PIEZO2, PIGV, PIGX, PIK3R1, PIM3, PKIA, PKM, PLA1A, PLA2G4C, PLAG1, PLAGL2, PLAU, PLEKHM3, PMAIP1, PNRC1, PNRC2, POFUT1, POLH, POLI, POLR1H,
POLR2A, POLR2I, POR, POU2AF1, PPAT, PPFIBP2, PPID, PPIL1, PPP1R12A, PPP1R15B, PPP1R16B, PPP1R9B, PPP2R5A, PPP4R3A, PPP4R3B, PPP6R1, PPTC7, PRDX1, PRKAB2, PRKCD, PRKDC, PRMT1, PRPF40A, PRPF6, PRRT3,
PSD4, PSMB8, PSMC3IP, PSMD8, PSMG1, PSPH, PTBP1, PTCD2, PTDSS1, PTEN, PTK6, PTMA, PTP4A1, PTP4A2, PTPN11, PTPN2, PTPN4, PTPRCAP, PURB, PXT1, RAB10, RAB21, RAB34, RAB39A, RAD23B,
RAET1K, RANBP10, RANBP3, RANBP9, RAP2C, RBL1, RBM15, RBM38, RBMS3, RBX1, RCC1, RCOR3, RCSD1, RDH10, REL, REL-DT, RELB, RETSAT, REV3L, RFFL, RFK, RFTN1, RFX3, RFX5, RFXANK,
RGL1, RGL2, RHBDD1, RICTOR, RIOK1, RIPK2, RMDN1, RMI1, RMRP, RNASEK, RND1, RNF126, RNF126P1, RNF151, RNF168, RNF19A, RNF207, RNF4, RNGTT, RNPS1, RO60, RPL10, RPL10A, RPL11, RPL13,
RPL13A, RPL13AP5, RPL15, RPL17, RPL18, RPL23A, RPL24, RPL27, RPL28, RPL3, RPL31, RPL35, RPL36AL, RPL37, RPL37A, RPL5, RPL6, RPL7, RPL7A, RPL7L1, RPL9, RPLP1, RPRD2, RPS10, RPS10-NUDT3,
RPS12, RPS14, RPS15, RPS15A, RPS16, RPS19, RPS2, RPS24, RPS27A, RPS28, RPS3, RPS3A, RPS4X, RPS5, RPS6, RPS7, RPS8, RPSA, RRAS, RSL1D1, RTN4, RTTN, RUNX3, RWDD2B, S1PR2,
SAE1, SAMD10, SART1, SCAF1, SCAF4, SCAND1, SCARNA16, SCO2, SDF4, SEC14L1, SEC24A, SELENOT, SEMA4C, SEMA7A, SENP1, SENP6, SEPTIN2, SETD5, SF3B1, SF3B3, SF3B4, SFR1, SFT2D1, SFT2D3, SFXN2,
SGMS1, SGO1, SGPP2, SH2B3, SIAH1, SINHCAF, SIRT1, SIRT2, SKIL, SLC12A2, SLC12A2-DT, SLC16A1, SLC1A5, SLC20A1, SLC25A40, SLC25A6, SLC30A6, SLC30A7, SLC35A4, SLC35G6, SLC35H1, SLC38A1, SLC38A10, SLC39A6, SLC3A2,
SLC41A2, SLC5A6, SLC71A1, SLC75A1, SLC9A1, SLC9A8, SLCO5A1, SLTM, SMARCA2, SMC3, SMCHD1, SMG1, SMG7, SMG7-AS1, SMG9, SMPD1, SND1, SNHG1, SNHG12, SNHG15, SNHG20, SNHG3, SNHG5, SNHG6, SNHG7,
SNHG9, SNN, SNORA16A, SNORA17A, SNORA17B, SNORA26, SNORA38, SNORA44, SNORA51, SNORA57, SNORA6, SNORA61, SNORA64, SNORA70, SNORA78, SNORA80B, SNORA9, SNORD100, SNORD101, SNORD110, SNORD12, SNORD12B, SNORD12C, SNORD15A, SNORD2,
SNORD22, SNORD24, SNORD25, SNORD26, SNORD27, SNORD28, SNORD29, SNORD30, SNORD31, SNORD36A, SNORD36B, SNORD38A, SNORD42B, SNORD43, SNORD44, SNORD46, SNORD50A, SNORD50B, SNORD55, SNORD58A, SNORD58B, SNORD68, SNORD74, SNORD75, SNORD76,
SNORD77, SNORD78, SNRNP27, SNX14, SNX17, SON, SORL1, SP3, SPCS3, SPHK2, SPIB, SPPL2A, SQOR, SREBF2, SRF, SRGN, SRSF2, SS18, SSBP2, ST3GAL3, STAG1, STARD10, STARD7, STAT1, STAT6,
STK17B, STT3B, STX10, STX11, STXBP3, SUB1, SURF6, SYMPK, SYNCRIP, SYNGR2, SYTL3, TAB1, TAF1B, TAF4, TAF4B, TAF5, TAF6, TAGLN2, TANK, TAPBPL, TBC1D1, TBC1D12, TBCB, TBCC, TBCCD1,
TCP1, TESK2, TFB1M, TFRC, TGFB1, TGS1, THAP1, THOC1, TICAM1, TICAM2, TIGD1, TIMM21, TIPARP, TIPARP-AS1, TLCD1, TMBIM6, TMEM131, TMEM131L, TMEM138, TMEM187, TMEM238, TMEM242, TMEM50B, TMEM63B, TMEM68,
TMEM69, TMPO, TMSB4X, TNFAIP3, TNFRSF13B, TNFRSF14, TNFRSF1B, TNFRSF4, TNFSF14, TNIP1, TNK2, TOB1, TOB2, TOP1, TP53, TPMT, TRA2B, TRAF1, TRAF3, TRAF3IP2-AS1, TRAF4, TRAPPC2L, TRIM13, TRIM25, TRIM8,
TRIP4, TRMT11, TRPM7, TRPV3, TSC22D2, TSG101, TSNAXIP1, TSPAN33, TSSC4, TSSK6, TTC13, TTC19, TTC7A, TTC9C, TTF2, TUBB4B, TXN, TXNDC11, TXNDC15, TYK2, TYW3, UBAP2, UBB, UBC, UBE2D3,
UBE2L3, UBE2W, UBL7, UCHL5, UGDH, UHRF2, UNC50, UPF1, UPF2, USF2, USP1, USP37, USP48, USP49, USPL1, VASP, VMA22, VPS26C, VRK2, WAC, WDR11, WDR27, WDR4, WDR89, WRAP53,
WTAP, WWC1, XPO1, XPO5, XRCC6, YME1L1, YTHDF3, YWHAZ, ZBTB1, ZBTB14, ZBTB25, ZBTB32, ZBTB37, ZBTB4, ZC3H12C, ZC3H12D, ZC3H4, ZC3H6, ZC3H7B, ZCCHC2, ZCWPW1, ZFAND2A, ZFAND5, ZFAS1, ZFAT-AS1,
ZFP36L1, ZFP36L2, ZFP91, ZFP91-CNTF, ZFX, ZMAT3, ZMIZ2, ZMYM5, ZNF143, ZNF267, ZNF292, ZNF296, ZNF341, ZNF398, ZNF425, ZNF460, ZNF518A, ZNF563, ZNF706, ZNF775, ZNF800, ZNF837, ZNFX1, ZNRD2, ZPBP2,
ZSWIM6, ZSWIM7, ZZZ3
